Factor: GMEB2 (glucocorticoid modulatory element binding protein 2)
Species: Homo sapiens
Database: ChIP-Atlas target genes
Method: ChIP-seq peaks within 1 kb of the transcription start site, averaged over public experiments; at most 1,000 genes are listed

Genes ranked by mean peak score (1000):
RPL9, LIAS, THRAP3, EIF4A3, FIGNL1, RNASEH2A, RANBP2, RTF2, FOXJ3, ATXN2L, API5, ORC5, UBB, OPA3, AHCYL1, VPS37A, CNOT7, LOC101928764, WDR45B, CTDP1, SF3B6, FAM228B, BUB1B, SPHK2, RPL18,
GUF1, CDK13, EXOC6B, TAMM41, FASTKD1, PNPLA8, CYCS, TMEM161B, PPP1R21, PBRM1, GNL3, IFT52, CDC42, ZNF628, RTRAF, PSMC5, FTSJ3, NDC80, METTL4, RAB10, GTF2IRD2B, TRMT10A, RPS3, MTTP, RPS13,
EOLA2, PAPOLA, DYNC2LI1, MOB4, ZDHHC5, DIABLO, ALKBH3, ZNF565, ZNF146, RNF34, MTIF3, UBAP2L, LTAP1, PRMT9, CLCN3, YTHDC1, CLK2, APPBP2, ARIH1, IMPDH2, ING3, SNRPG, GMPPB, ARL8B, VAPB,
COX19, RABGEF1, TMEM250, UBE3C, EOLA1, MRFAP1, TMEM248, RPL3, RPL14, NUDT15, SPOP, WDR33, SRRM2, NRBF2, HINT3, ZNF417, UBE2Q1, ILF3, KXD1, SPAST, C5orf15, ZNF547, TRAPPC2B, MCAT, RHBDD1,
UBC, FHIP1B, CSTF1, AURKA, ZNF571, ZNF540, DYNC2I2, PPP1R8, BCAS2, FKBP1A, NDUFC2-KCTD14, NDUFC2, TRIM33, NDUFAF5, ESF1, THOC6, HCFC1R1, RFC4, NAF1, PPIL4, RACGAP1, TEX14, RAD51C, S100A13, CHTOP,
LYSMD3, ATP5F1D, ZNF587, IFT140, CRAMP1, CCDC138, SSU72, HILPDA, MZT1, BORA, LENG8, OXSM, NGLY1, MTRNR2L2, WDR89, PPP4R3A, PSMA1, LYRM1, DCUN1D3, NUP58, RPS3A, ZNF584, LRIG2, ATP6V0B, USP36,
H3-3B, CEP78, USP37, CNOT9, MKRN2, IRF3, BCL2L12, RPP14, HTD2, MTRNR2L8, PSPH, CCT6A, ANKRD42, LOC102724594, U2AF1, PSMB5, DHX15, GTF2IRD2, ZNF292, ZFYVE19, DNAJC17, TXNDC9, EIF5B, ETV3, CDKN2D,
CBR4, SRSF1, RAB6A, PACRGL, PCNA, AK2, AMZ2, COQ9, CIAPIN1, RPL5, PRRC2C, PHF6, EIF1, ZAR1L, BRCA2, R3HDM2, ZNF791, ZNF490, ATRN, LUC7L2, GOLGA5, DMAC1, MRPS28, TSGA10, C2orf15,
DDX49, COPE, MBTPS1, RABAC1, OXSR1, CCDC7, ICE2, CLPB, CCNL1, PNPLA6, PPP1R12C, ZNF17, KHDC4, CCNH, SRCAP, LOC730183, C5orf24, GON4L, NUS1, TBC1D32, METTL15, KIF18A, C2orf69, RPL22, KRR1,
SOS1, FBXO30, ZNF548, MRFAP1L1, SDHAF2, HNRNPU, CPSF7, HEXIM1, UNK, KICS2, PEX10, DNAJA3, MTO1, NDUFV1, CACYBP, UBE2S, ZBTB35, PUS7L, IRAK4, SNX12, SYNCRIP, FMC1-LUC7L2, FMC1, TIPRL, ERI1,
NDUFAF6, IBA57, KIF2C, SEC61B, ALG2, MAN1B1, FOSB, PPP1R15B, UBE2N, ATP5PO, CHMP1B, MFN2, ARB2A, MATCAP1, PABPC1, KIFC1, RPIA, IFT172, GNB1, RAB5A, EFHB, CEP43, ZNF764, ZNF184, THAP4,
ATG4B, RALGAPA2, RBM22, ING5, BIRC6, ZNF891, ZNF10, YTHDC2, NMRAL1, HMOX2, PCOTH, MIPEP, IMMT, NUP153, SNX17, EIF2B4, RTL10, GNB1L, YJU2B, EIF3A, SCLT1, FAM193A, C4orf33, CHCHD1, STK25,
MRPL36, SMIM14, C18orf32, TRAPPC3, UBE2V2, STARD3NL, PEAK1, HMG20A, NR6A1, DAZAP1, PPP3R1, AP1G1, YME1L1, TVP23B, AGGF1, ASCC1, ANAPC16, EDF1, NSRP1, UBXN4, USP32, LYPLAL1, EMSY, COPS8, TCP1,
MRPL18, PPP1R12B, NCOA5, XPOT, TIMM21, FBXO15, TFPT, PRPF31, RAB5IF, LIMA1, NPAS4, URB2, TAF5L, CALCOCO1, NDUFAB1, PAGR1, PIAS1, MRPS23, SPTY2D1, SEC22C, NKTR, ZMAT5, UQCR10, CLINT1, PUM2,
ZNF48, AHR, ANAPC11, ALYREF, NARS2, SF3B2, ZNF76, RPL21, SERINC3, MARCHF5, CPEB3, TBC1D22A, PDXDC1, HACE1, CCP110, MAX, CNOT10, SUMO2, SDR39U1, SUPT6H, SDF2, ZSCAN32, ZNF174, RBM3, BDP1,
EPRS1, ZSWIM7, TTC19, HNRNPA0, TMED5, CCDC18, RBSN, WDR81, RPL22L1, KIF15, KIAA1143, ZNF451, LRP6, ASCC3, PRPF3, ZNF668, ZNF646, FAM168B, TTC13, MED4, ZFYVE28, TPRA1, MCM2, CFAP99, NSMCE3,
POM121, FTSJ1, BAX, GMCL1, TMEM167B, MBD3, RBM18, MRRF, ZBTB2, FAU, SHPRH, NSUN6, ARL5B, ADSS2, DYNC2H1, NEK1, THYN1, ACAD8, RBM6, PCNX4, CCAR1, DDX41, MAP3K2, SLX1B, SLX1A,
BOLA2B, BOLA2, ATF1, WDR54, C2orf81, PSMG3, EXO1, USP42, NDUFV2, CDC73, PDPR, CYB5R4, EIF3D, DNAJA2, TSPAN10, NPLOC4, UBA52, RPA2, KTI12, PREPL, MCM10, CAMKMT, CNOT2, TMEM214, ZSCAN25,
RBM7, C11orf71, STK11, MBD1, POT1, SMURF1, SEC31A, RNF126, CAPN10, TMEM175, GAK, HIRIP3, ATR, SINHCAF, CRNKL1, CFAP61, NDUFS6, LOC100289561, NOC4L, DDX51, KAT8, UVSSA, WHR1, SCAP, DXO,
ARL13B, GSK3A, ZSWIM9, UBXN2B, LIG1, ZNF644, GLG1, RPS26, SEM1, CUL9, VPS18, ADIPOR2, PRKCSH, ODAD3, IFRD2, MLLT10, CEP83, TEX261, XRCC6, TCFL5, DESI1, GID4, ATPAF2, DNAJC5, RAD51,
PINX1, DNAJC11, ZNF419, UTP15, EIF4B, ANKRA2, DOT1L, ZNF747, CCDC30, KBTBD3, AASDHPPT, TRNT1, ZNF337, TIAL1, COQ10B, CXXC1, MTRR, FASTKD3, PHIP, HDAC6, ESYT2, HNRNPF, CCDC174, TMEM41A, LMBRD1,
TBCEL-TECTA, TBCEL, CLBA1, BOLA2-SMG1P6, DCAF1, ESPL1, RPS5, OGDH, DNAJC16, SLC25A40, DBF4, ATP6V0A1, USP4, CREBBP, PDZD8, MRPS18B, LAP3, CDK5RAP2, AP5Z1, REXO4, ATAD5, COQ7, GPSM3, SAP30BP, RECQL5,
BRPF1, USP28, KDM8, CCNL2, NHLRC1, SAXO2, EFL1, ZNF248, BLOC1S4, RBKS, MIS18BP1, GARS1, BABAM2, ZGPAT, ARFRP1, RNF11, CAND1, NBN, MCMBP, CASP8AP2, WARS2, PMS1, ORMDL1, SGF29, NRF1,
VHL, CAMLG, VRK1, MAP1LC3B, FBXO31, ZBTB37, HGS, ARL16, ZNF56P, PGAP2, VPS33A, SRSF6, TJAP1, BCL2L1, ZNF781, UBE2O, RPS11, AANAT, PTGES3, APEH, AARS2, LARP1, FASTKD4, GRHPR, BTRC,
ARK2N, TMEM131, MPHOSPH8, ZNF549, C1orf159, UBE2H, PCM1, FOXK2, B3GALNT2, NAPA, CHMP4B, HOMER1, NCAPH, EIF2S2, CELF1, CDK5RAP3, LZTR1, CTR9, VAPA, ZNF185, ZNF189, MRPL50, XRRA1, SPCS2, PIKFYVE,
PET117, KAT14, RASSF1, AP2A2, UBAP1, RNF19A, PTCD3, POLR1A, MVK, NUP93, TERF2, PURB, BCKDK, VPS28, PPIG, CNOT8, SIVA1, HDAC4, CSRNP2, CHD1, PIGU, CCDC150, SPRYD4, RPLP2, MRPS17,
TSTD2, NCBP1, WDR4, THNSL1, MRPL40, HIRA, NMNAT1, LZIC, DAZAP2, RYK, CCT8, TBC1D23, RPS15, ACTR5, SERF2, BANP, RUBCN, C19orf53, UTP6, HSPA9, WDR53, GZF1, FBXO45, CCDC107, FCSK,
SLC25A3, SEPTIN2, HDLBP, PRRC2A, TRMO, ABCB10, ALKBH5, TSNAX, AP5S1, MRPL45, RTF1, SH3YL1, ACP1, TBL2, RPUSD1, NFKBID, CHTF18, ALG6, SNX13, PSMD8, ANAPC10, ABCE1, TRIAP1, SLC4A2, SIRT2,
NFKBIB, LMLN, DRC9, MAML1, SNX3, SNRPD1, NPRL2, CYB561D2, MSMO1, ARMC5, UGDH, SUGT1, PITPNA, ZNHIT3, PDS5B, GMEB2, PDE7A, MED26, DDX42, CCDC47, ZNF41, STYX, DDX19A, TM9SF4, PRPF6,
POLK, CERT1, ZKSCAN2, SEC22A, RGPD2, RGPD1, SOCS7, TCEA2, RNMT, MIMS1, TRMT10C, ZFAND2B, MPC1, PPP4R2, SGPL1, EXOC4, SLC35A5, ATG3, MRM3, GLOD4, BLM, PGPEP1, CLASP2, HNRNPA2B1, CBX3,
ZC3H10, LSM12, CAPN15, UBE2D2, POMZP3, ZNF26, MFF, DYNC1I2, TARDBP, RELL2, POLD1, HDAC3, ELP6, BAG6, ANKRD39, SSBP1, FBXL19, TSSC4, ITFG2, CDIP1, BCL2L13, XKR7, ESCO1, SKA3, RUSF1,
MRPL57, CLUH, CDKN2AIP, CAB39, TXNL4A, RBFA, MAGOH, RNF187, KLF13, ZNF599, VTA1, TRMT2A, RANBP1, NMBR, RAB7A, MDN1, RPP21, OS9, SNAPC3, CDK8, DTWD2, EDC3, ARFGEF2, CAMTA2, ATP6AP2,
THAP9, GINS4, DLD, CNOT1, ZNF596, CASC3, MPHOSPH6, DYNC1H1, USP31, SS18L1, PSMA7, HM13, ASPSCR1, ZFYVE1, ADO, SYS1, RPS19, ERLIN1, SHCBP1, FAM162A, MIX23, N4BP2L2, ISL2, KLHL12, ZBTB25,
ZBTB1, TMUB2, ZNF749, VCPKMT, EIF4H, C10orf95, CCDC90B, ISY1-RAB43, ISY1, ZNF140, TEX2, RDH14, MED30, SLC27A4, L2HGDH, DMAC2L, EFTUD2, DNAAF19, ATP6V0D1, NARS1, MAD2L1, CDK5, RABL3, MTLN, GTF2E1,
TINF2, FBL, RNH1, RFC2, SMARCB1, GUK1, WRNIP1, RBM26, PUS3, DDX25, ARHGEF9, PDHA1, SLC35A4, APBB3, ZNF574, AGFG2, WDTC1, TUFM, SH2B1, TSN, SZRD1, BBS9, POLR3H, CSTF2, CLP1,
WSB1, ENO1, LRRIQ3, FPGT-TNNI3K, FPGT, KPNA5, DUSP11, RSAD1, DCTN4, KDM4C, ZFAND5, VPS26C, UBR4, NACA, PEX3, ADAT2, TTK, RPF2, ODF2L, ATP9B, ACBD5, MIB2, LOC100287896, LIPT2, CTCF,
UCHL5, RO60, ATP13A2, TMEM170B, LCLAT1, RBM12, DNAJB6, CPNE1, BCL7B, SMYD4, RPA1, RRM1, RPS24, PISD, C8orf33, TBC1D30, RAP1A, GNS, DMTF1, TSC22D2, ZCCHC9, MRPS26, METTL26, ACBD6, IFT56,
MTCH2, CFAP20, MAD2L1BP, GTPBP2, TXNDC11, METTL25B, ISG20L2, METTL23, JMJD6, PAN2, NUF2, GPAT4, FANCD2, PHYKPL, ZFY, MRNIP, KMT2D, TBL3, MIGA1, IDI1, TSC2, THAP6, NTHL1, ABCA5, COA3,
CNTD1, VCPIP1, C8orf44-SGK3, BTBD9, LEKR1, BLTP2, ATP5MC1, AGTPBP1, RER1, MORN1, PFN2, MLX, LAS1L, ELOC, CEP55, ITGB3BP, EFCAB7, HIGD1A, GGA1, ZSCAN22, MEA1, KLHDC3, TMEM14B, HAX1, DDX5,
RABGGTA, ZBTB45, TCTA, RHOA, ZBTB48, YEATS4, PPP1CB, PMF1-BGLAP, PMF1, DSN1, UBQLN1, SCAF11, TAF7, PPP1R11, NBEAL1, IQSEC3, HMGCR, ELF2, RALBP1, SYMPK, FOXA3, C1orf174, FAM168A, NAPB, HEATR5A
